Organism: Homo sapiens
Source: Harmonizome dataset GAD Gene-Disease Associations
Set type: disease
Association: gene-disease associations curated from genetic association studies
Measurement: genetic association by data aggregation from genome-wide association and other genetic association studies

Genes (38):
- CNR1 (cannabinoid receptor 1)
- TBCE (tubulin folding cofactor E)
- SOCS3 (suppressor of cytokine signaling 3)
- CPE (carboxypeptidase E)
- TFAP2B (transcription factor AP-2 beta)
- POMC (proopiomelanocortin)
- PLIN1 (perilipin 1)
- STAT3 (signal transducer and activator of transcription 3)
- TRHR (thyrotropin releasing hormone receptor)
- LEP (leptin)
- LEPR (leptin receptor)
- CARTPT (CART prepropeptide)
- BBS5 (Bardet-Biedl syndrome 5)
- TUB (TUB bipartite transcription factor)
- BBS7 (Bardet-Biedl syndrome 7)
- JAK2 (Janus kinase 2)
- ARL6 (ARF like GTPase 6)
- NGEF (neuronal guanine nucleotide exchange factor)
- GLP1R (glucagon like peptide 1 receptor)
- TTC8 (tetratricopeptide repeat domain 8)
- MC4R (melanocortin 4 receptor)
- HTR2C (5-hydroxytryptamine receptor 2C)
- LYPLAL1 (lysophospholipase like 1)
- MSRA (methionine sulfoxide reductase A)
- HTR2A (5-hydroxytryptamine receptor 2A)
- RGS6 (regulator of G protein signaling 6)
- NPY1R (neuropeptide Y receptor Y1)
- BBS1 (Bardet-Biedl syndrome 1)
- GHSR (growth hormone secretagogue receptor)
- MKKS (MKKS centrosomal shuttling protein)
- GCG (glucagon)
- FTO (FTO alpha-ketoglutarate dependent dioxygenase)
- BBS4 (Bardet-Biedl syndrome 4)
- ADIPOQ (adiponectin, C1Q and collagen domain containing)
- BBS2 (Bardet-Biedl syndrome 2)
- NPY5R (neuropeptide Y receptor Y5)
- AGRP (agouti related neuropeptide)
- GHRL (ghrelin and obestatin prepropeptide)

Set: adiposity
disease cluster belonging to disease group metabolic (Genetic Association Database)
